GO term: postsynapse
Species: Xenopus tropicalis
Database: Gene Ontology annotations
Description: The part of a synapse that is part of the post-synaptic cell.
Identifier: GO:0098794
Parent terms: is a cellular anatomical structure; part of synapse
Child terms with annotated genes: dendritic spine (57); postsynaptic membrane (178); postsynaptic endosome (3); postsynaptic cytoskeleton (3); postsynaptic specialization (146)
Aspect: cellular component
Evidence codes: IBA biological aspect of ancestor; IEA electronic annotation; ISS sequence or structural similarity

Genes annotated directly (1):
- fmr1 (fragile X messenger ribonucleoprotein 1): located in, ISS

Genes annotated directly: located in, IEA (13):
- arhgef9 (Cdc42 guanine nucleotide exchange factor 9)
- cyp46a1 (cytochrome P450 family 46 subfamily A member 1, gene 1)
- cyp46a1.2 (cytochrome P450 family 46 subfamily A member 1, gene 2)
- cyp46a1.3 (cytochrome P450 family 46 subfamily A member 1, gene 3)
- cyp46a1.4 (cytochrome P450 family 46 subfamily A member 1 gene 4)
- cyp46a1.6 (cytochrome P450 family 46 subfamily A member 1 gene 6)
- frmpd4 (FERM and PDZ domain containing 4)
- gphn (gephyrin)
- prkcg (protein kinase C gamma)
- scrib (scribbled planar cell polarity protein)
- tanc1 (tetratricopeptide repeat, ankyrin repeat and coiled-coil containing 1)
- tanc2 (tetratricopeptide repeat, ankyrin repeat and coiled-coil containing 2)
- utrn (utrophin)

Genes annotated directly: is active in, IBA (18):
LOC100487899, gabra5, rgs7bp, strn, git1, slc8a3, slc8a1, gabrg3, adgrb3, slc8a2, gabrg2, gabra2, palm, gabra6, gabra3, stx3, gabra1, strn3

Further genes annotated to more specific terms (256):
abhd17a, abhd17b, abhd17c, abr, adam22, adcy8, add1, add2, add3, adgra1, adgrb1, adgrl3, ank2, ank3, apba1, apba2, apba3, arhgap32, arhgap33, arhgap44, asic1, atad1, atp2b2, atp6ap2, bcr,
cacna1c, cacng2, cacng3, cacng4, cacng5, cacng7, cacng8, camk1, camk2a, camk2b, camk2d, camk2g, chrm1, chrm2, chrm3, chrm4, chrm5, chrna1, chrna1.2, chrna10, chrna2, chrna3l, chrna4, chrna5, chrna6,
chrna7, chrna9, chrnb1, chrnb2, chrnb3, chrnb4, chrnd, chrne, chrng, clcn2, clstn1, clstn2, clstn3, cpeb3, crnkl1, cspg5, ctnnd2, cttn, cttnbp2, dag1, dagla, dbn1, dbnl, dedd2, dlg1,
dlg2, dlg4, dlgap1, dlgap2, dlgap3, dlgap4, dmd.3, dnaja3, dnajc6, dnm1, dnm2, dtnbp1, eef2k, elfn1, elfn2, eps8, erbin, faim2, farp1, gabbr1, gabbr2, gabrb1, gabrb2, gabrb3, gabrd,
gabrr1, gabrr3, glra1, glra2, glra3, glrb, gopc, gper1, gpm6a, gpr158, gpr179, gria1, gria2, gria3, gria4, grid1, grid2, grik1, grik2, grik3, grik4, grik5, grik5l, grin1, grin2a,
grin2b, grin2c, grin2d, grin3a, grin3b, gripap1, grm1, grm5, gsg1l, homer1, homer2, homer3, htr3a, htr3a.2, htr3ala, htr3b, igsf21, igsf9b, ina, inpp4a, insyn1, insyn2a, iqsec1, iqsec2, iqsec3,
itgb3, kcna4, kcnb1, kcnc1, kcnc2, kcnc4, kcnd1, kcnd2, kcnd3, kcnma1, kctd12, kctd16, kctd8, klhl17, lhfpl4, lin7c, lingo1, LOC100486148, LOC100487782, LOC100496398, LOC100497714, LOC101731452, LOC101734770, LOC101735178, LOC116410948,
LOC116411747, lrfn2, lrfn3, lrrc1, lrrc4, lrrc4b, lrrc4c, lrrc7, lrrtm1, lrrtm3, lrrtm4, lzts1, lzts3, mapkapk2, mapkapk5, mpdz, musk, ncs1, nectin3, nefl, nefm, negr1, neto1, neto2, neurl1,
neurl3, nhsl1, nlgn1, nlgn2, nlgn4x, nos1, nr1d1, nrp2, ntm, ntrk2, opcml, ophn1, palmd, pcdh8, pcdh8.2, pcdh8l, pdlim4, pick1, plppr4, ppp1r9a, ppp1r9al, ppp1r9b, prr7, prrt1, pten,
ptprd, rab11a, rapsn, rhoa, rph3a, rtn3, rtn4, sez6, sh2d5, shank1, shank2, shank3, shisa6, shisa7, shisa8, shisa9, sigmar1, slitrk1, slitrk3, sorcs2, sorcs3, srcin1, stx12, syndig1, tamalin,
tenm2, tmem108, trpv1, ube3b, usp8, XB5843935
